TG(20:2n6/18:4(6Z,9Z,12Z,15Z)/22:5(4Z,7Z,10Z,13Z,16Z))
Homo sapiens, Harmonizome dataset HMDB Metabolites of Enzymes

Link: http://www.hmdb.ca/metabolites/HMDB53581
Set type: metabolite
Association: protein-metabolite associations by manual literature curation
Measurement: association by literature curation

Genes (34):
APOA1, APOA4, APOA5, APOB, APOC3, APOE, CD36, CEL, CES1, CETP, CPT1A, CPT1B, CPT2, DGAT1, DGAT2, LIPA, LIPC, LIPE, LIPF, LIPG, LPL, MGLL, MOGAT1, MOGAT2, MOGAT3,
MTTP, P4HB, PLB1, PNLIP, PNLIPRP1, PNLIPRP2, PNPLA3, PNPLA4, SLC27A1
